Organism: Rattus norvegicus
Source: miEAA, GO Annotations indirect mature

microRNAs (55):
- rno-let-7a-5p
- rno-miR-1-3p
- rno-miR-101a-3p
- rno-miR-103-3p
- rno-miR-107-3p
- rno-miR-124-3p
- rno-miR-127-3p
- rno-miR-128-3p
- rno-miR-132-3p
- rno-miR-133a-3p
- rno-miR-133a-5p
- rno-miR-135a-5p
- rno-miR-141-3p
- rno-miR-145-5p
- rno-miR-146a-5p
- rno-miR-146b-5p
- rno-miR-15b-5p
- rno-miR-16-5p
- rno-miR-17-5p
- rno-miR-181a-5p
- rno-miR-182
- rno-miR-18a-5p
- rno-miR-190a-5p
- rno-miR-192-5p
- rno-miR-19b-3p
- rno-miR-200a-3p
- rno-miR-200b-3p
- rno-miR-200c-3p
- rno-miR-203a-3p
- rno-miR-206-3p
- rno-miR-208b-3p
- rno-miR-21-5p
- rno-miR-212-3p
- rno-miR-215
- rno-miR-23b-5p
- rno-miR-27a-3p
- rno-miR-27a-5p
- rno-miR-27b-3p
- rno-miR-290
- rno-miR-29a-3p
- rno-miR-30a-5p
- rno-miR-30b-5p
- rno-miR-30c-5p
- rno-miR-31a-5p
- rno-miR-338-3p
- rno-miR-34a-5p
- rno-miR-363-3p
- rno-miR-383-5p
- rno-miR-429
- rno-miR-433-3p
- rno-miR-7a-5p
- rno-miR-7b
- rno-miR-93-5p
- rno-miR-98-5p
- rno-miR-9a-5p

microRNA set: sequence-specific DNA binding (GO:0043565)
